# FOXO3 (forkhead box O3)

Organism: Homo sapiens
Source: ChEA3 tissue library, upper GI
Content: genes co-expressed with the factor in samples of this tissue

Co-expressed genes (300):
CPEB4, FBXO32, DTNA, FAM181B, CALCOCO1, PTP4A2, ENAH, ANKRD26P1, MARCHF8, HECA, DPYSL4, TESC, SLC25A4, GMPR, HPS1, CCDC69, LONRF2, FNBP1, TRAK2, CHRM3, ADCY5, CR1L, TENT5C, ZNF148, HLF,
USP53, AHSP, MAOA, TRIM58, ALAS2, MPP1, TMEM245, GYPA, AC013461.1, SYNPO2, EPB42, TMCC2, SERINC1, ARG1, RHAG, SH2D7, HBM, HBQ1, MXI1, KCND2, ABCA10, RRP8, AKAP12, CCNDBP1, FKBP5,
FGFR1OP2, LPP, NFIA, SAMD4A, TLN1, DMD, NCOA4, HEMGN, GLRX5, SLC25A37, PALLD, DCLK1, PPP2R5B, SORBS1, TNS1, RBPMS, SLC35B4, CRISPLD2, FILIP1, CDH23, TMEM252, TACC1, RYR2, PRUNE2, GYPC,
PIK3R1, HS3ST4, OAZ1, ATG2B, RNF11, SOD3, NTN1, PCLO, MTMR12, ANK2, RP11-344P13.3, MMP21, TMTC1, ARL4A, GAPDHP76, SLC4A1, TRPC6, ANTXR2, CNN1, ZNF106, FAM135B, TMX4, TXNIP, ITGA7, UNC93B6,
C11orf21, HBBP1, MYLK, GUCY2F, TIMP3, RNF123, DPYSL3, KCNMA1, CALD1, FLNC, GCM1, NGB, PCDH7, NT5DC3, PKD1, GAREM1, SELENBP1, RCVRN, CCDC50, DCAF6, TCL1A, PRELP, AC013264.1, RP11-332O19.2, TGFBR3,
PAICSP4, SVIL, AC060834.2, LYL1, PEAK1, MAMDC2, CBX7, CITED2, MICU2, PRKAA2, KANK2, SERPINI1, RP11-648O15.1, JPH2, PURA, TMIE, R3HDM4, TNXB, DOCK11, SLMAP, DCX, RP11-165H4.2, PRDM13, NIBAN1, NXNL1,
ADAM22, PPP1R12B, BLVRB, SPDYE22P, NF1P9, RPL21P122, RP11-80I15.1, ITGA1, MAP1B, PDLIM3, CACNA1H, SGCB, PCDHB8, RP11-1084J3.1, PKIG, GUK1, SEMA3C, KRT90P, NRBF2P3, DAB2, MIMS2, PLPP4, HADHAP1, LPIN2, CASC3,
KRTAP5-7, TSHZ1, SYDE2, KCNMB1, CCDC9, AC002543.2, DGKB, YPEL4, GLUL, HHIPL1, MYH11, GSN, AP1M1, PPP1R1C, PRDM9, HMBS, TRPV2, SNX29, PDE5A, TAGLN, MBNL1, EEF1DP4, FICD, SPMIP3, TPM2,
KCTD12, CSRP1, GABRA5, SLC8A1, ITPR1, NDEL1, NRG3, CHRDL1, DAAM2, RP2, ARB2A, ZBTB16, C7, BRK1, SPACA3, SDC2, CICP11, MAML3, PACS2, RASL12, NECTIN3, FOXO4, GRIK1, MED16, PDE4D,
AC092638.2, FCF1P6, KATNAL1, KLF9, SH2D1A, SORBS2, WDR26, ZNF501, OSBP2, LTBP1, RHOB, CADM2, ZNF652, RFFL, PHOSPHO1, MARF1, FDX1P1, HMCN1, RP11-32P22.1, RB1CC1, BPGM, ACSM4, GPX3, ZBTB47, STOM,
RP11-453D16.2, KLF1, TRMT112P6, STON1, RP11-560B16.5, TNFRSF21, DCUN1D1, TEC, OR5T3, ZNF717, SLC1A1, ANXA6, RP11-114M1.3, TMPRSS9, TNFSF12, ZC3H12C, HBB, ASB2, C2orf15, PENK, RP11-20I20.1, NEK1, LRRN2, GPR82, HS6ST3,
DIAPH2, RBM38, AFF3, CTB-33G10.1, STX7, GNGT2, ZBTB8A, NCAM1, BCL2L1, YPEL2, PGPEP1, GYPB, SPEF1, GPR171, MED13, UBA3, SLC25A39, FECH, BPIFC, RP11-41L14.1, OR2AL1P, CCN5, PTGIS, TNIK, AHNAK
